Organism: Homo sapiens
Source: Enrichr library lncHUB lncRNA Co-Expression
Set type: genes whose expression correlates most with the named gene across public RNA-seq samples
Resource: https://amp.pharm.mssm.edu/lnchub/

Genes (100):
- ADD1 (adducin 1)
- ANKAR (ankyrin and armadillo repeat containing)
- ARHGEF6 (Rac/Cdc42 guanine nucleotide exchange factor 6)
- BBS1 (Bardet-Biedl syndrome 1)
- BBS2 (Bardet-Biedl syndrome 2)
- C20orf203 (chromosome 20 open reading frame 203)
- C21orf140 (chromosome 21 open reading frame 140)
- CALCOCO1 (calcium binding and coiled-coil domain 1)
- CAPS2 (calcyphosine 2)
- CARD8 (caspase recruitment domain family member 8)
- CARF (calcium responsive transcription factor)
- CDADC1 (cytidine and dCMP deaminase domain containing 1)
- CDKL3 (cyclin dependent kinase like 3)
- CHD9 (chromodomain helicase DNA binding protein 9)
- COA5 (cytochrome c oxidase assembly factor 5)
- CRBN (cereblon)
- CREBRF (CREB3 regulatory factor)
- CRYZL1 (crystallin zeta like 1)
- DMAC2L (distal membrane arm assembly component 2 like)
- DNAJC27 (DnaJ heat shock protein family (Hsp40) member C27)
- EPM2AIP1 (EPM2A interacting protein 1)
- EZH1 (enhancer of zeste 1 polycomb repressive complex 2 subunit)
- FAM219B (family with sequence similarity 219 member B)
- FAM228B (family with sequence similarity 228 member B)
- FAN1 (FANCD2 and FANCI associated nuclease 1)
- GNPDA2 (glucosamine-6-phosphate deaminase 2)
- GOLGA8H (golgin A8 family member H)
- GOLGA8K (golgin A8 family member K)
- GOLGA8N (golgin A8 family member N)
- GOLGA8O (golgin A8 family member O)
- GOLGA8Q (golgin A8 family member Q)
- GOLGA8R (golgin A8 family member R)
- GOLGA8T (golgin A8 family member T)
- GTF2IRD2 (GTF2I repeat domain containing 2)
- GTF2IRD2B (GTF2I repeat domain containing 2B)
- HDHD2 (haloacid dehalogenase like hydrolase domain containing 2)
- HELQ (helicase, POLQ like)
- IGIP (IgA inducing protein)
- KLHDC1 (kelch domain containing 1)
- KPNA5 (karyopherin subunit alpha 5)
- KRABD2 (KRAB domain containing 2)
- LMBRD1 (LMBR1 domain containing 1)
- LOC102723451 (family with sequence similarity 243 member B)
- LRRC37B (leucine rich repeat containing 37B)
- LYRM7 (LYR motif containing 7)
- LYRM9 (LYR motif containing 9)
- MORN4 (MORN repeat containing 4)
- MSI2 (musashi RNA binding protein 2)
- MTMR10 (myotubularin related protein 10)
- NICN1 (nicolin 1, tubulin polyglutamylase complex subunit)
- NUTM2A (NUT family member 2A)
- NUTM2B (NUT family member 2B)
- NUTM2D (NUT family member 2D)
- PEX12 (peroxisomal biogenesis factor 12)
- PGBD4 (piggyBac transposable element derived 4)
- PIKFYVE (phosphoinositide kinase, FYVE-type zinc finger containing)
- PNISR (PNN interacting serine and arginine rich protein)
- POLI (DNA polymerase iota)
- PPP1R3E (protein phosphatase 1 regulatory subunit 3E)
- PTCD2 (pentatricopeptide repeat domain 2)
- RRAGB (Ras related GTP binding B)
- SEC31B (SEC31 homolog B, COPII component)
- SENP7 (SUMO specific peptidase 7)
- SERINC4 (serine incorporator 4)
- STAT5B (signal transducer and activator of transcription 5B)
- TBC1D5 (TBC1 domain family member 5)
- TBCK (TBC1 domain containing kinase)
- TTBK2 (tau tubulin kinase 2)
- VN1R1 (vomeronasal 1 receptor 1)
- VPS11 (VPS11 core subunit of CORVET and HOPS complexes)
- WDR48 (WD repeat domain 48)
- ZBTB20 (zinc finger and BTB domain containing 20)
- ZC3H6 (zinc finger CCCH-type containing 6)
- ZDHHC15 (zDHHC palmitoyltransferase 15)
- ZFP14 (ZFP14 zinc finger protein)
- ZFP2 (ZFP2 zinc finger protein)
- ZFP90 (ZFP90 zinc finger protein)
- ZMAT1 (zinc finger matrin-type 1)
- ZNF132 (zinc finger protein 132)
- ZNF154 (zinc finger protein 154)
- ZNF175 (zinc finger protein 175)
- ZNF19 (zinc finger protein 19)
- ZNF382 (zinc finger protein 382)
- ZNF429 (zinc finger protein 429)
- ZNF439 (zinc finger protein 439)
- ZNF441 (zinc finger protein 441)
- ZNF471 (zinc finger protein 471)
- ZNF491 (zinc finger protein 491)
- ZNF493 (zinc finger protein 493)
- ZNF506 (zinc finger protein 506)
- ZNF546 (zinc finger protein 546)
- ZNF559-ZNF177 (ZNF559-ZNF177 readthrough)
- ZNF573 (zinc finger protein 573)
- ZNF583 (zinc finger protein 583)
- ZNF660 (zinc finger protein 660)
- ZNF671 (zinc finger protein 671)
- ZNF708 (zinc finger protein 708)
- ZNF763 (zinc finger protein 763)
- ZNF862 (zinc finger protein 862)
- ZSCAN30 (zinc finger and SCAN domain containing 30)

Gene list: C21orf62-AS1
